PPARD 23208498 CHIPSEQ MDAMB231 HUMAN
Homo sapiens, ChEA3, literature ChIP-seq library

Content: genes bound by the factor in one published ChIP-seq study

Putative targets (479):
PPIAP3, DYNLL1P1, IFFO2, MRFAP1L1, ZNHIT6, COQ4, CREB3L3, HMGCS2, PI4KB, MET, CASP6, FMN1, UBE2G1, AGPAT4, KCNE1, MYC, SHKBP1, GNAT3, KCNE4, SIK3, RNU7-42P, BSN-DT, SRPK1, COG1, NUDCD1,
SNORA12, DNAJC19, CPT1A, ANXA1, GALR2, RRN3, SELENOI, CDK5R1, NF1, RASA3, ZEB1, CDKN3, HSDL2, GPR137, CAPZA3, SLC26A8, ZNF366, POLR3B, DUS4L, LINC00316, COX7C, SGO2, SPNS3, ZMAT2, NFYA,
ACER2, CWF19L2, EMC8, CCDC117, TMEM70, MRPL34, MAML2, TBC1D8, SH2B3, H3C3, NRCAM, TMEM186, SRP9, KMT5B, RCAN1, ATP5MC2P4, PGM1, ELOB, SSR3, TRBV7-7, MRPS25, SH3RF1, RPH3AL, NFIC, PLLP,
APOL1, FOXL1, TRK-TTT17-1, KLF10, CAPZA2, RPL34P3, RPL7P41, TTI2, LINC00336, STT3B, SNORD112, FBXO28, TESMIN, HAUS6, RNA5SP145, ESRRA, AP3S2, LINC00470, TRBV7-8, PWP2, TP53, DYNLT1, HS6ST1, ZEB1-AS1, KRT18,
CPA4, DNAJC10, CBLB, KRT7, TOM1L2, PIRAT1, MID1, GNAQ, H2AC6, GADD45B, SPIDR, SCN9A, WDFY2, ALKBH8, RPS6KL1, NSUN6, PSMB6, RALGPS2, UTP25, ARB2A, INSC, SPEF1, CDC42BPA, GCOM1, MEF2A,
KLC1, PLEKHG6, IRS1, MAP3K4, EXT1, ACAA2, INPP4B, CAT, FBXO47, FKBP15, BMP6, STAU1, CTNNBL1, ERP44, FXYD6P3, CUL2, FTL, CHCHD6, RPL31P2, LMTK3, DOCK4, TRL-AAG7-1, MKRN6P, DRAM2, ETFB,
NCOA5, ADSS2, MTCH2, ISCA1, CLCN3, MYH9, GLRXP1, DDB2, KLHDC9, SLC38A4, CCDC83, MGAT4B, PSAP, KAT6B, IFT43, TSPAN14, MTCO1P3, ENY2, PLIN2, LASP1, CHKA, RPS10P16, NADSYN1, INSYN2B, MYO18B,
GCNT1P3, BMP5, LEO1, ANGPTL4, MIR3654, PTPN1, TTC19, KLHL25, ETFA, CELF5, SLC25A33, AK9, CPA2, SCG2, HADHB, RNFT1, PPRC1, KRT8P14, PGLYRP4, PDE4B, TMBIM1, FTH1, ISM1, HECTD1, SNORA1,
DLG4, RBMS1, RFX4, RPS5P7, TRIM8, PCDHGC5, TXNIP, BIRC5, PGF, MLYCD, TOMM7, RPS2P55, CCL22, CYTH2, RNU6-1, CYP26B1, HDGF, KDM4B, PPARD, GADD45A, HS1BP3-IT1, SLCO3A1, MFSD1, PGAM1P13, RIDA,
ACOXL, LXN, NADK2, AP2A1, NEDD9, INF2, SLC31A1, CDC16, H4C16, MMD, DDX27, H1-6, AUH, BEST1, PIGCP1, MRPS11, COX4I1, AP2S1, EPRS1, ATP5F1CP1, RN7SKP10, DYNC1I1, DIO2, RNF149, RGS3,
PTDSS2, SCN7A, RBPJ, IPO11, DTWD1, ANP32CP, RPL34P21, GRHL3, RNU2-1, RAB11B, MTND5P12, GNA13, SNORD13, RN7SK, PLA2R1, AGBL2, KANK3, FHOD3, PLK4, PLA2G12A, PRCP, PRMT7, UBR4, ZNF367, ABHD8,
LPCAT3, NEXN, DCP1A, PVT1, TPI1P2, RNF10, RNU1-1, RFC5, MED12L, CIAO3, SCYL1, POU5F1P2, GAL3ST1, NUDT13, HPGD, SMURF1, SCARNA1, CLIP2, SLC25A20, DNAH17, RIPK1, ITPR3, YBX1P5, RBM47, MDFI,
IMPA2, MALAT1, RTL3, PREX1, PPP1R12B, IMMT, RBM22P4, GNPDA1, ACSL5, TCP1, FKTN, NAV2-AS3, ZNF331, ERN1, LIMD1, RNASEH2C, XTBD1, ACSL3, MYO18A, GIT2, RPS5P2, SNRPBP1, RPL31P20, LIG1, KCNK3,
ATP9A, CPA5, KCNAB1-AS1, LAMTOR5P1, CPA1, ELL, KRT18P3, CHD9, GOLGA2, LAMB4, MIR129-2, PRPF31, POU2F2, SNORA29, ZMYND8, DDA1, EIF3D, KLHL38, RPL23AP62, ADORA2B, MYO9B, GRAMD2B, H2AJ, H4C8, PSMA6P3,
TFPT, LHFPL7, CAMK2D, VCAM1, HADHA, ZZEF1, MIR100, CDH2, RCOR1, EYS, CEPT1, POLR3GL, OR13D1, GPATCH11P1, SIRT5, ITGB6, SIAH1, VLDLR, PPP1R8, OXSR1, ELP3, PRELID3B, NACA2, MRPL18, TRMT11,
TRIM25, KLF11, PMM2, EFR3A, KCNJ11, DHCR7, VILL, SLC7A6OS, CRYGN, COTL1, ST14, MAGI2, TCHP, TPST1, COA8, TGFA, ASS1P2, TGFA-IT1, SEL1L, RGS19, TNFRSF21, PDE10A, SCARNA17, SPTBN4, MIR2278,
STXBP2, FECHP1, MELK, CDK11A, MPPE1, ECH1, H1-2, ASAP1, ATP6V1H, MAN1A1, FLNB, ITGB3BP, JPX, MRPL35, BRIP1, KIAA1671, PGAM1P5, RNU7-80P, REG4, SPC25, RETN, OGFRL1, SOX8, SLC7A10, TNS3,
INVS, CRPPA, FSCN2, PIP5K1P1, SRP68, ETFDH, RPS16, MBP, FLNB-AS1, LIMCH1, IL1RAP, JCAD, EZH2P1, GTSF1L, MRPL46, H4C2, ABCB11, MRFAP1, CCKAR, MYBL2, SERP2, ICAM2, H2BC4, H4C3, CYB5D2,
DIMT1, ZNF827, ELOC, ABCC3, SUMO1P1, RPL7P45, TNPO3, MPP7, WSB2, MTND4P7, SNORD3A, ADGRF1, PTTG1P1, SCARNA18, DRC3, RNA5SP69, KRT8P18, MIR29B1, ZNF444, TMEM135, TSKS, ANXA13, H2AZP1, PDE1A, TUBD1,
FPGT-TNNI3K, DAG1, CHMP4B, AFDN
